# ACTR1B

Organism: Homo sapiens
Source: miEAA, miRTarBase mature

microRNAs (3):
hsa-miR-100-5p, hsa-miR-99b-5p, hsa-miR-192-5p
